Set: rDNA heterochromatin formation
Species: Homo sapiens
Database: Harmonizome dataset GO Biological Process Annotations 2023
Description: Repression of transcription of ribosomal DNA by altering the structure of chromatin. (Gene Ontology, GO_0000183)
Link: http://amigo.geneontology.org/amigo/term/GO_0000183
Set type: biological process
Association: gene-biological process associations from curated gene annotations
Measurement: association by literature curation

Genes (7):
BAZ2A, BEND3, RRP8, SIRT1, SIRT2, SMARCA5, SUV39H1
